PE(18:0/20:0)
Homo sapiens, Harmonizome dataset HMDB Metabolites of Enzymes

Link: http://www.hmdb.ca/metabolites/HMDB08998
Set type: metabolite
Association: protein-metabolite associations by manual literature curation
Measurement: association by literature curation

Genes (42):
ABHD4 ATP10A ATP10B ATP10D ATP11A ATP11B ATP11C ATP8A1 ATP8A2 ATP8B1 ATP8B2 ATP8B3 ATP8B4 ATP9A CEPT1 NAPEPLD PEBP1 PEBP4 PEMT PISD PLA2G10 PLA2G12B PLA2G1B PLA2G2D PLA2G2E
PLA2G2F PLA2G3 PLA2G4A PLA2G4B PLA2G5 PLA2G6 PLD1 PLD2 PLD3 PLD4 PLSCR1 PLSCR2 PLSCR3 PLSCR4 PLSCR5 PLTP SELENOI
